glioblastoma
Homo sapiens, Harmonizome dataset Phosphosite Textmining Biological Term Annotations

The most malignant astrocytic tumor (WHO grade IV). It is composed of poorly differentiated neoplastic astrocytes and it is characterized by the presence of cellular polymorphism, nuclear atypia, brisk mitotic activity, vascular thrombosis, microvascular proliferation and necrosis. It typically affects adults and is preferentially located in the cerebral hemispheres. It may develop from diffuse astrocytoma WHO grade II or anaplastic astrocytoma (secondary glioblastoma), but more frequently, it manifests after a short clinical history de novo, without evidence of a less malignant precursor lesion (primary glioblastoma). Two histologic variants are recognized: giant cell glioblastoma and gliosarcoma. (WHO). Glial cell derived tumors arising from the optic nerve, usually presenting in childhood. Roughly 50% are associated with NEUROFIBROMATOSIS 1. Clinical manifestations include decreased visual acuity; EXOPHTHALMOS; NYSTAGMUS, PATHOLOGIC; STRABISMUS; pallor or swelling of the optic disc; and INTRACRANIAL HYPERTENSION. The tumor may extend into the optic chiasm and hypothalamus (MeSH).|A malignant form of astrocytoma histologically characterized by pleomorphism of cells, nuclear atypia, microhemorrhage, and necrosis. They may arise in any region of the central nervous system, with a predilection for the cerebral hemispheres, basal ganglia, and commissural pathways. Clinical presentation most frequently occurs in the fifth or sixth decade of life with focal neurologic signs or seizures (MeSH).|A malignant form of astrocytoma histologically characterized by pleomorphism of cells, nuclear atypia, microhemorrhage, and necrosis. They may arise in any region of the central nervous system, with a predilection for the cerebral hemispheres, basal ganglia, and commissural pathways. Clinical presentation most frequently occurs in the fifth or sixth decade of life with focal neurologic signs or seizures. (Experimental Factor Ontology, EFO_0000519)

Set type: biological term
Association: protein-biological term associations by occurrence of biological term in abstracts of publications describing phosphosite on protein
Measurement: association by text-mining

Genes (78):
- ABL1 (ABL proto-oncogene 1, non-receptor tyrosine kinase)
- ABL2 (ABL proto-oncogene 2, non-receptor tyrosine kinase)
- ACACA (acetyl-CoA carboxylase alpha)
- AGAP2 (ArfGAP with GTPase domain, ankyrin repeat and PH domain 2)
- AKT1 (AKT serine/threonine kinase 1)
- ATF1 (activating transcription factor 1)
- BAD (BCL2 associated agonist of cell death)
- BCAR1 (BCAR1 scaffold protein, Cas family member)
- BCL2L12 (BCL2 like 12)
- BID (BH3 interacting domain death agonist)
- BMX (BMX non-receptor tyrosine kinase)
- CDK1 (cyclin dependent kinase 1)
- CDK2 (cyclin dependent kinase 2)
- CDK7 (cyclin dependent kinase 7)
- CDKN1A (cyclin dependent kinase inhibitor 1A)
- CDKN1B (cyclin dependent kinase inhibitor 1B)
- CHEK2 (checkpoint kinase 2)
- CORO1C (coronin 1C)
- CSF2RB (colony stimulating factor 2 receptor subunit beta)
- CSNK2A1 (casein kinase 2 alpha 1)
- CTNNA1 (catenin alpha 1)
- CTNNB1 (catenin beta 1)
- DAXX (death domain associated protein)
- DDX5 (DEAD-box helicase 5)
- DOCK1 (dedicator of cytokinesis 1)
- EGFR (epidermal growth factor receptor)
- FAS (Fas cell surface death receptor)
- FGFR1 (fibroblast growth factor receptor 1)
- FLT1 (fms related receptor tyrosine kinase 1)
- FOS (Fos proto-oncogene, AP-1 transcription factor subunit)
- FOXO4 (forkhead box O4)
- GAB1 (GRB2 associated binding protein 1)
- GSK3A (glycogen synthase kinase 3 alpha)
- GSK3B (glycogen synthase kinase 3 beta)
- GSTP1 (glutathione S-transferase pi 1)
- GYS1 (glycogen synthase 1)
- H2AX (H2A.X variant histone)
- HNRNPA1 (heterogeneous nuclear ribonucleoprotein A1)
- IGFBP3 (insulin like growth factor binding protein 3)
- IKBKB (inhibitor of nuclear factor kappa B kinase subunit beta)
- JAK2 (Janus kinase 2)
- MAPK1 (mitogen-activated protein kinase 1)
- MAPK3 (mitogen-activated protein kinase 3)
- MTOR (mechanistic target of rapamycin kinase)
- MYC (MYC proto-oncogene, bHLH transcription factor)
- NFKBIA (NFKB inhibitor alpha)
- PAK1 (p21 (RAC1) activated kinase 1)
- PAK2 (p21 (RAC1) activated kinase 2)
- PDGFRA (platelet derived growth factor receptor alpha)
- PDGFRB (platelet derived growth factor receptor beta)
- PEA15 (proliferation and apoptosis adaptor protein 15)
- PHF20 (PHD finger protein 20)
- PKM (pyruvate kinase M1/2)
- PRKAA1 (protein kinase AMP-activated catalytic subunit alpha 1)
- PRKCI (protein kinase C iota)
- PRKDC (protein kinase, DNA-activated, catalytic subunit)
- PTEN (phosphatase and tensin homolog)
- PTK2 (protein tyrosine kinase 2)
- PXN (paxillin)
- RAF1 (Raf-1 proto-oncogene, serine/threonine kinase)
- RB1 (RB transcriptional corepressor 1)
- RBL2 (RB transcriptional corepressor like 2)
- RPS6 (ribosomal protein S6)
- RPS6KB1 (ribosomal protein S6 kinase B1)
- RPTOR (regulatory associated protein of MTOR complex 1)
- SERPINF1 (serpin family F member 1)
- SMAD1 (SMAD family member 1)
- SMAD5 (SMAD family member 5)
- SMAD9 (SMAD family member 9)
- SRC (SRC proto-oncogene, non-receptor tyrosine kinase)
- STAT3 (signal transducer and activator of transcription 3)
- STAT5A (signal transducer and activator of transcription 5A)
- STAT5B (signal transducer and activator of transcription 5B)
- STK4 (serine/threonine kinase 4)
- SYK (spleen associated tyrosine kinase)
- TP53 (tumor protein p53)
- TSC2 (TSC complex subunit 2)
- ZAP70 (zeta chain of T cell receptor associated protein kinase 70)
